Organism: Homo sapiens
Source: Alliance of Genome Resources disease annotations
Evidence codes: IAGP association of genotype and phenotype

Associated genes (1):
- LRP12 (LDL receptor related protein 12): implicated, IAGP

Disease: amyotrophic lateral sclerosis type 28
An amyotrophic lateral sclerosis that is characterized by adult onset of slowly progressive limb muscle weakness and atrophy resulting in gait difficulties, loss of ambulation, and distal upper limb weakness and that has material basis in a heterozygous trinucleotide repeat expansion (CGG) in the 5-prime untranslated region of the LRP12 gene on chromosome 8q22.
Identifier: DOID:0081382
Synonyms: ALS28; amyotrophic lateral sclerosis 28
Parent terms: is a autosomal dominant disease; is a amyotrophic lateral sclerosis
